Gene list: ATP binding (GO:0005524)
Species: Caenorhabditis elegans
Database: WormEnrichr library GO Molecular Function AutoRIF
Set type: genes linked to the term through PubMed papers that mention both

Genes (49):
- act-1 (Actin-1)
- act-2 (Actin-2)
- alx-1 (Apoptosis-linked gene 2-interacting protein X 1)
- cas-2 (C-CAP/cofactor C-like domain-containing protein)
- ced-1 (Cell death abnormality protein 1)
- ced-10 (Ras-related protein ced-10)
- ced-12 (Cell death abnormality protein 12)
- ced-2 (Cell death abnormality protein 2;SH3 domain-containing protein)
- ced-3 (Cell death protein 3 subunit p17)
- ced-5 (Dedicator of cytokinesis protein 1)
- ced-6 (Cell death protein 6)
- ced-7 (ABC transporter ced-7;ABC transporter domain-containing protein)
- ced-9 (Apoptosis regulator ced-9)
- cup-5 (Polycystin cation channel PKD1/PKD2 domain-containing protein)
- daf-1 (Cell surface receptor daf-1)
- did-2 (Charged multivesicular body protein 1b)
- dim-1 (Disorganized muscle protein 1)
- dop-3 (Dopamine receptor 3)
- dpy-27 (Chromosome condensation protein dpy-27)
- dyn-1 (Dynamin)
- ego-2 (BRO1 domain-containing protein)
- eri-1 (3'-5' exonuclease eri-1)
- F46C5.9 (WD_REPEATS_REGION domain-containing protein)
- goa-1 (Guanine nucleotide-binding protein G(o) subunit alpha)
- haf-3 (ABC transmembrane type-1 domain-containing protein)
- igdb-2 (Ig-like and fibronectin type-III domain-containing protein 2)
- jun-1 (BZIP domain-containing protein;Transcription factor jun-1)
- laf-1 (ATP-dependent RNA helicase laf-1)
- lbp-8 (Fatty acid-binding protein homolog 8)
- mrp-1 (ABC-type glutathione-S-conjugate transporter)
- mrp-4 (Multidrug resistance-associated protein 1)
- nrf-5 (Nose resistant to fluoxetine protein 5)
- pgp-1 (Multidrug resistance protein pgp-1)
- pgp-10 (P-GlycoProtein related)
- pgp-11 (P-GlycoProtein related)
- pgp-12 (P-GlycoProtein related)
- pgp-13 (P-GlycoProtein related)
- pgp-14 (P-glycoprotein 14)
- pgp-2 (ABC-type xenobiotic transporter)
- pgp-3 (Multidrug resistance protein pgp-3)
- pgp-4 (P-GlycoProtein related)
- pgp-9 (P-GlycoProtein related)
- smc-4 (Structural maintenance of chromosomes protein 4)
- sod-5 (Superoxide dismutase)
- ttr-11 (Transthyretin-like family protein)
- unc-22 (Twitchin;non-specific serine/threonine protein kinase)
- usp-50 (ubiquitinyl hydrolase 1)
- wht-6 (ABC transporter domain-containing protein)
- Y17G9B.4 (Peptidyl-prolyl cis-trans isomerase)
